Gene set: erk2
Species: Homo sapiens
Database: Harmonizome dataset Phosphosite Textmining Biological Term Annotations
Set type: biological term
Association: protein-biological term associations by occurrence of biological term in abstracts of publications describing phosphosite on protein
Measurement: association by text-mining

Genes (157):
ADAM17, AKT1, AKT2, ARRB1, ARRB2, ATF1, ATF2, ATM, BAG6, BCL2, BLVRA, BMF, BRAF, CALD1, CASP9, CCNB1, CD19, CDC25C, CDKN1A, CENPE, CHEK1, CHEK2, CILK1, CREB1, CSF1R,
CSF3R, CSNK2A1, CTNNA1, CTTN, DAZAP1, DCC, DLG2, DLG4, DUSP1, DUSP3, DUSP5, DUSP6, DUSP9, EEF2K, EGFR, EGLN2, EIF2AK2, EIF2S1, EIF4E, EIF4EBP1, ELK1, ELK3, ELK4, EP300, ERF,
ETS1, ETV6, EWSR1, FGFR1, FOS, GAB1, GATA4, GORASP2, GSK3A, GSK3B, H2AX, H3-3A, H3-3B, H3C1, HSPB1, IER3, IKBKB, IL6ST, IRS1, ITGB3, JUN, KCNJ11, KLF4, L1CAM, LAT,
LCP2, MAFA, MAP2K1, MAP2K2, MAPK1, MAPK12, MAPK14, MAPK15, MAPK3, MAPK6, MAPK7, MAPK8, MAPK8IP3, MBP, MET, MITF, MKNK1, MKNK2, MYL12B, NEUROD1, NR2C1, NR4A1, NR4A2, NRIP1, PAK1,
PARD3, PARP1, PDE4B, PDE4C, PDE4D, PDGFRB, PDX1, PEA15, PKM, PLA2G4A, POU5F1, PPARG, PPP1R12A, PPP1R1B, PPP1R9B, PPP2CA, PRKCI, PRKCZ, PTK2, PTK2B, PTPN11, PTPN7, PTPRR, PXN, RARB,
RB1, RBM17, RET, RGS19, RIMS1, RPS6KA1, RPS6KA5, RPS6KB1, RXRA, SH2D3A, SHC1, SLC9A1, SMAD3, SNAI1, SORBS3, SPRY2, SRC, STAT1, STAT3, STAT5A, STMN2, STMN3, TAB1, TCF3, TH,
TOB1, TP53, TPPP, UBE2I, UBXN1, VIM, ZC3HC1
